Organism: Homo sapiens
Source: Orphanet rare diseases and associated genes

Associated genes (1):
- FMR1 (fragile X messenger ribonucleoprotein 1): disease-causing germline mutation(s) (gain of function)

Disease: Fragile X-associated tremor/ataxia syndrome
Fragile X-associated tremor/ataxia syndrome (FXTAS) is a rare neurodegenerative disorder characterized by adult-onset progressive intention tremor and gait ataxia.
Identifier: ORPHA:93256
Parent terms: is a X-linked cerebellar ataxia; is a Rare genetic tremor disorder; is a Rare tremor disorder
